Hippo-Yap signaling pathway
Homo sapiens, miEAA, miRPathDB WikiPathways mature

microRNAs (5):
hsa-miR-31-5p, hsa-miR-494-3p, hsa-miR-141-3p, hsa-miR-548at-5p, hsa-miR-4732-3p
